# histone H2BS36 kinase activity

Organism: Rattus norvegicus
Source: Gene Ontology annotations
Aspect: molecular function
Evidence codes: IEA electronic annotation; ISO sequence orthology; ISS sequence or structural similarity

Catalysis of the reaction: histone H2B-serine (position 36) + ATP = histone H2B-phosphoserine (position 36) + ADP. This reaction is the addition of a phosphate group to the serine residue at position 36 of histone H2B.

Genes annotated directly (2):
- Prkaa1 (protein kinase AMP-activated catalytic subunit alpha 1): enables, ISS; IEA; ISO
- Prkaa2 (protein kinase AMP-activated catalytic subunit alpha 2): enables, ISS; ISO

Identifier: GO:0140823
Synonyms: histone H2B-S36 kinase activity; histone kinase activity (H2B-S36 specific)
Parent terms: is a protein serine/threonine kinase activity; is a histone H2B kinase activity
